Gene group: Taspases (TASP)
Species: Drosophila melanogaster
Database: FlyBase gene groups
Identifier: FBgg0001440
Parent terms: subgroup of Threonine peptidases (TPEPT)

Members (1):
- Tasp1 (Taspase 1)
